sensitive to 1,1-bis(2-aminoethyl)-2-hydroxy-3-oxotriazane
Schizosaccharomyces pombe, PomBase single-locus phenotype annotations

A phenotype observed in the vegetative growth phase of the life cycle in which cells show increased sensitivity to 1,1-bis(2-aminoethyl)-2-hydroxy-3-oxotriazane (DETA NONOate). Cells stop growing (and may die) at a concentration of 1,1-bis(2-aminoethyl)-2-hydroxy-3-oxotriazane that allows wild type cells to grow.

Identifier: FYPO:0005067
Synonyms: hypersensitive to 1,1-bis(2-aminoethyl)-2-hydroxy-3-oxotriazane; sensitive to 1,1-bis(2-aminoethyl)-2-hydroxy-3-oxotriazane during vegetative growth; sensitive to DETA NONOate; sensitive to diethylenetriamine NONOate
Parent terms: is a increased sensitivity to chemical during vegetative growth

Genes whose perturbation gives this phenotype (1):
- pap1 (DNA-binding transcription factor, oxidative stress-responsive Pap1/Caf3): pap1delta (deletion, cell growth assay) PMID:22561704
